Organism: Homo sapiens
Source: MSigDB 2026.2.Hs, Human Phenotype Ontology

Members (152):
RANGRF, SPRED2, ALG10B, PSMD12, GPC3, TLL1, DOHH, DPAGT1, RRAS2, MRAS, MYL2, SLC4A3, NRAP, OAS2, CBL, CAVIN1, KCNJ8, POLG, LMNA, CACNA1D, LAMP2, GNB5, MEN1, COL6A1, MYH7,
NEU1, SLC1A3, GPD1L, CDKN1B, CITED2, GABRA3, CDC73, CACNA1A, DYSF, PKP2, ATP1A2, TFR2, GYS1, KCNE1, GAA, KCNE5, ALPK3, KCNA5, GJA5, CDKN2B, DST, BPTF, KCNJ5, DSC3, CACHD1,
RYR1, SOX17, SLC6A8, HCN4, ADAMTS17, NPPA, FLNC, PHOX2B, SLC2A1, SOS1, JUP, TNNT2, TANGO2, MT-CYB, STX16, SOS2, SCN4B, CACNB2, SAA1, MECP2, SCN5A, RNU6ATAC, GNB2, CALM1, TMEM43,
AKAP9, KRAS, KCNQ1, GNAS, SCNN1A, DSG2, LZTR1, DNAJC19, TNNC1, KCNJ18, BRAF, GPC4, SVIL, CACNA1C, ADAMTS10, GATA4, TNNI3K, SCN3B, SNTA1, LTBP2, MT-TL2, FXN, SCN10A, CALM3, MTFMT,
RIT1, KCND3, TGFB3, GMPPB, RRAS, SEMA3A, TAFAZZIN, CLCNKB, DBH, TTR, RHOBTB2, SLMAP, ABCC9, NKX2-5, SCN2B, CACNA1S, PLXND1, BRF1, DMD, EMD, KCNE3, NRAS, MYH6, HADH, CACNA2D1,
MYL3, CALM2, RASA2, SRY, IRX5, GYG1, ANK2, GATA6, PRKAG2, ACADVL, ACTC1, KCNJ2, SCN2A, FBN1, TRDN, RAF1, PTPN11, SLC12A3, DCAF17, ATP1A3, TECRL, KCNH2, TRPM4, CAV3, SCN1B,
KCNE2, TBX20

Set: HP_ABNORMAL_EKG
Abnormal EKG. Abnormal rhythm of the heart. []
Exact source: HP:0003115
